Organism: Homo sapiens
Source: Enrichr library COVID-19 Related Gene Sets 2021
Set type: gene sets from coronavirus studies: infection signatures, host interactors and screen hits
Resource: https://maayanlab.cloud/covid19/

Up-regulated or higher (514):
ABCD1, ACCS, ACO2, ACVR1B, ACVRL1, ADA2, ADAM15, ADAM9, ADAMTS2, ADAP2, ADORA3, ADPRH, AGPAT2, AIMP2, AK2, AK4, AKIP1, ALCAM, ALDH1L2, ALDH4A1, ALDH9A1, ALG14, ALOX15B, AMPH, ANG,
ANKLE1, ANLN, ANO5, ANXA2, ANXA5, AP2S1, APOL4, AREG, ARHGAP23, ARHGAP29, ARHGAP31, ARPIN, ASGR2, ASPM, ATP5F1B, ATP5F1C, ATP5MC3, ATP5PB, ATP6V1F, AURKA, AURKB, BATF2, BCAT1, BIRC5, BLVRA,
BMAL2, BRCA2, BUB1, BUB1B, BZW2, C1QA, C1QB, C1QC, C2, C3AR1, C5, CALCRL, CAPG, CAPNS1, CARD6, CAT, CBR1, CCDC200, CCNA2, CCNB1, CCNB2, CCR2, CCT5, CCT8, CD163,
CD163L1, CD180, CD1A, CDC20, CDC25A, CDC42BPA, CDC45, CDC6, CDCA2, CDCA3, CDCA5, CDCA8, CDK1, CDK5, CDKN2B, CDKN3, CEBPA, CENPF, CENPU, CENPW, CEP55, CERS6, CES1, CHRFAM7A, CHRNA7,
CHST13, CIT, CKS2, CLCN4, CLDN7, CLEC12A, CLEC12B, CLEC1B, CLSPN, CLTA, CLTCL1, COMMD9, COPB2, COQ5, CORO2B, COX5A, CREG1, CTNND1, CTSB, CTSD, CTSL, CTSZ, CXCL10, CYBRD1, CYFIP1,
DDIT4, DEPDC1B, DEPP1, DERA, DHCR24, DHRS4, DLGAP5, DOCK1, DPYD, DTL, DUSP7, DYNLL1, E2F1, E2F2, EAF2, ECHDC3, EIF4G1, ELL2, ENO1, EPHB2, EPS8, EPSTI1, ERAL1, ERI2, ERLIN1,
ESPL1, EXO1, EZH2, F5, FADS1, FAH, FAM20C, FAM89A, FCRL5, FGD2, FH, FKBP5, FKBP9, FLT1, FLT3, FLVCR2, FN1, FRRS1, FUCA2, FZD2, FZD5, G6PC3, GAA, GALK1, GALNT2,
GAPDH, GAS2L3, GASK1B, GBGT1, GGH, GLDC, GLDN, GLMP, GLRX, GNPDA1, GPER1, GPNMB, GPX1, GRB10, GRHPR, GSTO1, GSTZ1, GTSE1, HADHA, HADHB, HCCS, HDLBP, HEBP1, HEXB, HGF,
HJURP, HK1, HLA-DQA2, HLA-DQB2, HMMR, HP, HPR, HSD17B10, HSD17B4, HTRA1, HVCN1, ICAM5, IDH1, IFI27L2, IFI44, IGFBP2, IGLL5, IL10, IL18, INKA1, IRF5, ITGA1, ITGA7, ITSN1, JAK2,
JCHAIN, JPH4, KCNE1, KCNK13, KCNMA1, KCNQ1, KCTD3, KIAA0930, KIAA1958, KIF11, KIF14, KIF15, KIF18B, KIF20A, KIF23, KIF2C, KIF4A, KIFC1, KNL1, KNSTRN, KPTN, LAIR1, LAMC1, LAP3, LDHA,
LDLR, LGALS1, LGALS3, LHFPL2, LILRB5, LIPA, LMNB1, LMO2, LOC107983987, LPL, LTA4H, MACC1, MAFB, MAFG, MAOA, MAP3K6, MAPK6, MARCO, MARVELD1, MATCAP1, MCEMP1, MCM10, MCM2, ME1, MERTK,
METTL9, MGAT1, MGME1, MGST1, MICU1, MILR1, MKI67, MMP19, MPDU1, MPND, MRC1, MRPL12, MRPL15, MRPL37, MRPL51, MS4A4A, MSR1, MT1E, MT1F, MTCH2, MTHFD2, MYBL2, MYDGF, MYO1E, MYO7A,
MYOF, MZB1, NAGA, NAIP, NCAPG, NCAPH, NDUFAF1, NDUFAF3, NDUFB5, NDUFS4, NDUFS7, NECTIN2, NEK2, NET1, NETO2, NIBAN2, NKIRAS2, NLN, NME1, NOL3, NREP, NRG1, NRIP1, NT5DC2, NTSR1,
NUDT16, NUF2, OAS1, OCRL, OLAH, OLFML2A, OPLAH, OPN3, ORC1, OSTC, OTOF, P2RX4, PADI2, PAPSS1, PAQR4, PAX8, PCK2, PDGFC, PDIA5, PDSS1, PGD, PGM2, PHETA2, PKM, PKMYT1,
PLA2G15, PLBD1, PLD3, PLEKHN1, PLK1, PLP2, PNP, POLQ, POMP, PPARG, PPARGC1B, PPT1, PRDM1, PRDX1, PRDX3, PRELID1, PRR11, PRRT4, PSEN2, PSMB2, PSMB7, PTGFRN, PTPRO, PYCR1, RAB13,
RAB20, RAPH1, RASGEF1B, RBBP8, RENBP, RGS16, RMI1, RNASE1, RNASE2, RNASE3, ROGDI, RPH3A, RPL26L1, RRAS, RRM2, RUMY1, RUMY2, RUMY3, RUMY4, SAP30, SAPCD2, SCARB2, SCD, SCIMP, SCPEP1,
SDC1, SDC4, SDHD, SEC11A, SEC23B, SEMA6B, SEPTIN10, SERPINB10, SH2D4A, SH3PXD2B, SHCBP1, SHMT1, SHROOM1, SIGLEC11, SIGLEC12, SIGLEC16, SIL1, SIRPD, SKA1, SLC16A1, SLC16A8, SLC1A3, SLC1A5, SLC22A16, SLC35A5,
SLC38A7, SLC39A11, SLC43A3, SLCO4A1, SLFN11, SLITRK4, SMAD1, SMARCD3, SMTN, SNAPIN, SNX3, SNX32, SNX8, SORT1, SOWAHD, SPAG5, SPATS2L, SPR, SPRY2, SPTLC2, SQOR, SRD5A1, SRGAP1, ST14, STAC3,
STARD13, STEAP3, STIL, STS, STT3A, SULT1A1, SYN2, TBC1D2, TBL2, TCN2, TDRD9, TEX2, TICRR, TIMM8B, TIMP1, TIMP4, TIPE2, TK1, TK2, TMEM106A, TMEM121B, TMEM150B, TMEM38A, TMEM45A, TMIGD3,
TMT1A, TMTC1, TMTC2, TNFRSF17, TNFSF10, TOP2A, TP53I3, TPI1, TPST1, TPX2, TRIM7, TRIM71, TRIP13, TROAP, TRPM2, TSPO, TTK, TUBG1, TWF2, TYMS, UACA, UAP1L1, UBE2C, UNC13B, VDAC1,
VPS25, VSIG10L, VSIG4, WASF1, WFDC1, XXYLT1, YPEL4, YWHAG, ZBTB32, ZBTB43, ZNF100, ZNF366, ZNG1A, ZWINT

Down-regulated or lower (190):
A2M, ABCB1, ADAMTS1, ADGRB2, AGAP1, AJM1, AKAP12, AKAP5, AKR1C3, AKT3, ANGPTL6, ARHGEF35, ARK2C, ARL4C, ARL4D, ARVCF, AUTS2, B3GAT1, B4GALNT3, BCL11B, BEGAIN, BMERB1, BMPR1A, CA11, CABP4,
CACNA2D2, CAMK2N1, CAMP, CCDC80, CCL4, CCL4L2, CCN3, CCR3, CCR9, CD247, CDHR1, CDHR3, CDKN1C, CEP126, CEP78, CHI3L1, CHIC1, CLC, CLDND2, CMTM2, COL18A1, COL6A2, COLGALT2, CORO6, CPA3,
CRIP2, CROCC2, CRY1, CRYBG2, CST7, CTAGE6, CTAGE9, CXCL8, CXCR2, DRAXIN, EBF4, EFNA5, EGR3, ENPP3, ENPP5, EPHB1, ESR2, ESRP2, FAM131B, FAM169A, FCRL6, FGFRL1, G0S2, GATA3, GDF11,
GLI1, GPR68, GSTM1, GSTM2, HEATR4, HRH4, IFNG, IGFBP3, IKZF2, IL5RA, IL7R, ITGB8, ITM2A, KANK3, KIF21A, KIF3A, KIR2DL1, KIR3DL1, KLF2, KLRB1, KLRG1, KY, LAMA2, LCNL1, LGALS9B,
LGALS9C, LGR6, LIM2, LLGL2, LRFN3, LRRC43, LTBP4, MAGEE1, MATK, MGAT4A, MIB2, MLF1, MME, MMP23B, MS4A2, MSC, MTERF2, MYBL1, MYH11, MYO6, NAP1L2, NCALD, NCR3, NEO1, NOG,
NTRK1, NUAK1, PBXIP1, PDGFD, PDZD4, PER3, PLEKHA1, PRDM8, PRSS23, PRSS57, PTCH1, PTGDR, PTGDR2, PTGS2, PTPRS, PZP, RAB11FIP5, REELD1, RHEBL1, RHOBTB3, RPS6KA5, RUNX3, S1PR5, SEMA4C, SGCD,
SH2D1B, SH2D2A, SIGIRR, SLC1A7, SLC25A29, SLC30A4, SLC45A3, SLC4A4, SOX13, SPON1, ST8SIA6, SYTL2, TCN1, TFDP2, TGFBR3, TJP3, TMEM182, TNFRSF10C, TNRC6C, TOPORS, TPM2, TPPP, TSHZ2, TSPOAP1, TSPYL1,
UPK3B, YES1, YPEL1, ZBTB20, ZDHHC11B, ZFPM1, ZFYVE28, ZNF266, ZNF365, ZNF540, ZNF574, ZNF600, ZNF830, ZNF831, ZNF91

Set: COVID-19 patients PBMC
